GO term: threonyl-tRNA aminoacylation
Species: Nakaseomyces glabratus CBS 138
Database: Gene Ontology annotations
Description: The process of coupling threonine to threonyl-tRNA, catalyzed by threonyl-tRNA synthetase. The threonyl-tRNA synthetase is a class-II synthetase. The activated amino acid is transferred to the 3'-OH group of a threonine-accetping tRNA.
Identifier: GO:0006435
Parent terms: is a tRNA aminoacylation for protein translation
Aspect: biological process
Evidence codes: IEA electronic annotation

Genes annotated directly (1):
- CAGL0D03542g: acts upstream of or within, IEA
